Relations of Homo sapiens MRPL10 in MSigDB transcription factor motif sets, through Pathway Commons

MRPL10 has its expression controlled by MIF; RFX1.